Disease: cold-induced sweating syndrome
Species: Homo sapiens
Database: GenCC gene-disease validity submissions
Identifier: MONDO:0015526

Genes (3):
- KLHL7 (kelch like family member 7): supportive (autosomal recessive, Orphanet) PMID:27392078
- CLCF1 (cardiotrophin like cytokine factor 1): supportive (autosomal recessive, Orphanet) PMID:1678282 PMID:20400119
- CRLF1 (cytokine receptor like factor 1): supportive (autosomal recessive, Orphanet) PMID:12509788 PMID:17436251
